Organism: Homo sapiens
Source: ChEA3 tissue library, colon
Content: genes co-expressed with the factor in samples of this tissue

Co-expressed genes (300):
NTRK3, CDK4P1, LINC02898, CUBNP1, CLLU1, CTD-2062F14.2, BTBD7P1, ACADL, GBP1P1, GRM7, CCDC169, KCNH5, ZMAT4, TET1P1, RGSL1, TCAF2, HTRA4, FBXO15, C16orf82, OLAH, SLC30A8, ZNF780A, CFAP251, GPR137C, MTCO3P21,
CASP14, ANKRD20A8P, TOGARAM2, CRB1, RPS4XP5, CACNB4, SCRG1, ZNF285, DRC7, ERVW-1, RP11-484L7.1, SLC1A6, RP11-386I23.1, RP11-574M7.1, ZC3H11D, CNBD1, CFAP69, SLITRK5, GRM6, KIR3DX1, BPIFC, EFHC1, TRAPPC3L, RP11-402K9.1, TRIM49,
FGF13, NOPCHAP1, ZNF835, SPTLC3, WDR17, FYB2, SRD5A1, CTSLP2, TP63, ANKRD20A3P, PCDHA4, EML6, ADAM29, EPPIN, TMPRSS11B, RP11-589F4.2, CNTN6, ZKSCAN3, ZNF493, CADM2, CACNA1A, CTCFL, PARP15, NXNL2, AP002962.1,
GRM1, OR8B6P, LCMT2, UNC13C, MAGI2, MCF2L2, ZNF626, OPRM1, PPM1K, TEX35, ADAM32, RP11-58E21.1, AMER3, CRISP1, OR7A5, CFAP221, NEGR1, SPATA6L, UNC45B, AC008132.13, OR10AE1P, YWHAQP5, CCDC144A, PINLYP, SERPINB10,
RP11-358L22.2, SLFN12L, TPH2, AP003068.18, KRT18P59, C1orf146, L2HGDH, ABCC9, CYP46A1, RPS5P7, PLA2G2C, CD300LD, PPP5D1P, DYNAP, APOL4, OR4C2P, KCNV1, KLRD1, INTS4P1, FGF12, SLC12A3, SULT1C5P, ZDHHC15, TECRL, C2orf81,
ZNF542P, CLN5, CNTNAP4, RP11-179A10.2, ANKRD30A, AGBL1, OR10K1, TMPRSS11F, ZIK1P1, LRRC69, CDH12, RP1-217P22.2, JAKMIP2, RP11-451G4.2, ASPA, DNMT3A, LRRC72, RP5-828K20.1, KARS1P3, ZNF99, CYP4F8, ABCA9, ATAD3C, GLB1L3, TRPM8,
TRIM49D2, CSMD3, TCTN1, IQCF3, OR11A1, ZNF234, RP11-484L7.2, RP5-1000K24.2, RP11-526D8.7, CCL16, TBC1D7, EFCAB6, SFT2D3, PGBD2, TPTE2P2, DNAH5, GALR1, C2CD3, SUCLG2P4, BSND, LRTM3, AP006285.1, AP006285.2, CHRNB4, ADCY8,
APELA, STK31, GLIPR1L2, ZNF471, ZNF333, TRMT9B, MTCO1P43, ORC6, ANKRD7, VN2R3P, TMC2, SSX6P, AC013470.8, RP11-462B18.1, KCNA7, AKR1B15, PDE11A, LMOD3, MARK2P4, RP11-241F15.3, LECT2, AOX3P, TTC7B, SOX5P1, HRH4,
TPTE, PLEKHD1, CTD-2206N4.4, PGBD4, AC008072.1, SNTG1, RP11-465I4.3, RP4-614C10.4, ZP2, NIM1K, TMEM213, RILPL1, CRYBB2P1, OR4A2P, PATE4, OR9N1P, ADAMTS4, CYCTP, CCDC122, ZSWIM5P3, MGAT4C, HTN1, MTRFR, ADAMTS16, POTEC,
XKR5, KCNMB3, ZNF37BP, RP11-329N22.2, ZYG11A, ZNF382, AC000367.1, ZFP42, KIF6, CPAMD8, LPIN1, AC097533.1, MORN3, RP11-809N15.3, SLC22A2, CNR2, ATP5F1AP10, NEK5, ZNF826P, TYR, GNRHR2, CDH7, TIGD1, OR4K2, MTND5P33,
ZNF445, AC063976.7, ANKRD30B, SERPINB13, FRMPD2, HNRNPA1P54, STPG2, KCNU1, ARHGAP28, OR4A49P, LCLAT1, CFAP107, PCDHA9, RP11-762H8.2, TNFRSF9, METTL6, ARMC10, PAICSP7, ZNF284, FAM9C, OPHN1, A2ML1, LDHAL6CP, GRIK2, WNK3,
SRRM1P2, ZNHIT3, CCDC144BP, SLC35G4, OR10K2, ZNF480, LDHAL6A, SPATA17, COL19A1, CALCR, CRPPA, SNTN, FBXW12, USH2A, ANGPT4, BAGE2, TMEM232, CHRM5, RP11-583F2.1, RHD, NANOG, CNDP1, OPA3, KRTAP9-6, PLA2G4D

Transcription factor: ZNF385D (zinc finger protein 385D)
